tubulin binding (GO:0015631)
Saccharomyces cerevisiae, YeastEnrichr library GO Molecular Function 2018

Set type: genes annotated to a Gene Ontology molecular function

Genes (45):
- CIN1 (Cin1p)
- GIM4 (tubulin-binding prefolding complex subunit GIM4)
- PAC10 (tubulin-binding prefolding complex subunit PAC10)
- ALF1 (Alf1p)
- SPC98 (Spc98p)
- GIM5 (Gim5p)
- DAD3 (Dad3p)
- DAD4 (Dad4p)
- FIN1 (Fin1p)
- KIP2 (Kip2p)
- CIN8 (kinesin motor protein CIN8)
- PAC2 (Pac2p)
- KIP3 (tubulin-dependent ATPase KIP3)
- BIM1 (microtubule-binding protein BIM1)
- ASK1 (Ask1p)
- DAM1 (Dam1p)
- HSK3 (Hsk3p)
- YKE2 (tubulin-binding prefolding complex subunit YKE2)
- SMY1 (Smy1p)
- SPC19 (Spc19p)
- KIP1 (Kip1p)
- BCP1 (protein-transporting protein BCP1)
- CDC31 (centrin)
- SHE1 (She1p)
- DAD1 (Dad1p)
- SPC97 (gamma-tubulin-complex subunit SPC97)
- MGM1 (dynamin-related GTPase MGM1)
- IRC15 (Irc15p)
- VPS1 (dynamin-like GTPase VPS1)
- NUM1 (Num1p)
- DNM1 (dynamin-related GTPase DNM1)
- GIM3 (tubulin-binding prefolding complex subunit GIM3)
- NIP100 (Nip100p)
- SPC105 (kinetochore-microtubule binding complex subunit SPC105)
- VIK1 (Vik1p)
- ELP2 (Elongator subunit ELP2)
- BIK1 (Bik1p)
- CRN1 (coronin)
- RBL2 (Rbl2p)
- SPC34 (Spc34p)
- STU2 (Stu2p)
- ASE1 (Ase1p)
- DUO1 (Duo1p)
- DAD2 (Dad2p)
- KAR3 (Kar3p)
